# betaadrenergic

Organism: Homo sapiens
Source: Harmonizome dataset GeneRIF Biological Term Annotations
Set type: biological term
Association: gene-biological term associations from literature-supported statements describing functions of genes
Measurement: association by literature curation

Genes (46):
- GRK5 (G protein-coupled receptor kinase 5)
- MAPK14 (mitogen-activated protein kinase 14)
- CACNA1C (calcium voltage-gated channel subunit alpha1 C)
- ATM (ATM serine/threonine kinase)
- SRD5A1 (steroid 5 alpha-reductase 1)
- SRI (sorcin)
- F2R (coagulation factor II thrombin receptor)
- PLN (phospholamban)
- NCAM1 (neural cell adhesion molecule 1)
- RIC8A (RIC8 guanine nucleotide exchange factor A)
- NR3C1 (nuclear receptor subfamily 3 group C member 1)
- ADRB1 (adrenoceptor beta 1)
- RYR2 (ryanodine receptor 2)
- EGF (epidermal growth factor)
- PPARGC1A (PPARG coactivator 1 alpha)
- GNB3 (G protein subunit beta 3)
- ARRDC3 (arrestin domain containing 3)
- VEGFC (vascular endothelial growth factor C)
- MAP4 (microtubule associated protein 4)
- CCL3 (C-C motif chemokine ligand 3)
- ADRA1D (adrenoceptor alpha 1D)
- PPARGC1B (PPARG coactivator 1 beta)
- LIPE (lipase E, hormone sensitive type)
- PIK3CG (phosphatidylinositol-4,5-bisphosphate 3-kinase catalytic subunit gamma)
- NOS3 (nitric oxide synthase 3)
- CD40LG (CD40 ligand)
- CYP2J2 (cytochrome P450 family 2 subfamily J member 2)
- ADRB3 (adrenoceptor beta 3)
- AKAP9 (A-kinase anchoring protein 9)
- SRC (SRC proto-oncogene, non-receptor tyrosine kinase)
- PRKAA2 (protein kinase AMP-activated catalytic subunit alpha 2)
- PPP1R1A (protein phosphatase 1 regulatory inhibitor subunit 1A)
- AGTR1 (angiotensin II receptor type 1)
- AZGP1 (alpha-2-glycoprotein 1, zinc-binding)
- PDE2A (phosphodiesterase 2A)
- CYP2D6 (cytochrome P450 family 2 subfamily D member 6 (gene/pseudogene))
- TP53 (tumor protein p53)
- DRD2 (dopamine receptor D2)
- ITGB1 (integrin subunit beta 1)
- CFTR (CF transmembrane conductance regulator)
- TNNI3 (troponin I3, cardiac type)
- AHNAK (AHNAK nucleoprotein)
- GRK2 (G protein-coupled receptor kinase 2)
- MMP13 (matrix metallopeptidase 13)
- ADRB2 (adrenoceptor beta 2)
- ADCY9 (adenylate cyclase 9)
